cerebral gyrus
Homo sapiens, Harmonizome dataset TISSUES Experimental Tissue Protein Expression Evidence Scores

One of the convolutions of the surface of the cerebral hemispheres caused by infolding of the cortex. (BRENDA Tissue and Enzyme Source Ontology, BTO_0002495)

Set type: tissue
Association: protein-tissue associations by integrating evidence from experimental studies
Measurement: association by data aggregation

Genes (51):
- ALDOC (aldolase, fructose-bisphosphate C)
- RETSAT (retinol saturase)
- RPL41 (ribosomal protein L41)
- CLU (clusterin)
- RTN3 (reticulon 3)
- RTN4 (reticulon 4)
- MDH1 (malate dehydrogenase 1)
- NME7 (NME/NM23 family member 7)
- NUP210L (nucleoporin 210 like)
- EML6 (EMAP like 6)
- SNAP25 (synaptosome associated protein 25)
- RPS15 (ribosomal protein S15)
- RPS18 (ribosomal protein S18)
- EIF4A2 (eukaryotic translation initiation factor 4A2)
- TPT1 (tumor protein, translationally-controlled 1)
- CNP (2',3'-cyclic nucleotide 3' phosphodiesterase)
- USP48 (ubiquitin specific peptidase 48)
- HSP90AA1 (heat shock protein 90 alpha family class A member 1)
- RPS27A (ribosomal protein S27a)
- NGRN (neugrin, neurite outgrowth associated)
- SPARCL1 (SPARC like 1)
- BPHL (biphenyl hydrolase like)
- STXBP1 (syntaxin binding protein 1)
- TMSB4XP8 (TMSB4X pseudogene 8)
- COXFA4 (cytochrome c oxidase associated subunit FA4)
- RPL32 (ribosomal protein L32)
- RPL34 (ribosomal protein L34)
- TMSB4X (thymosin beta 4 X-linked)
- RPS23 (ribosomal protein S23)
- RPS24 (ribosomal protein S24)
- RPL37A (ribosomal protein L37a)
- BASP1 (brain abundant membrane attached signal protein 1)
- TUBA1A (tubulin alpha 1a)
- RTN1 (reticulon 1)
- BEX3 (brain expressed X-linked 3)
- CALM1 (calmodulin 1)
- CALM3 (calmodulin 3)
- COX6A1 (cytochrome c oxidase subunit 6A1)
- PEBP1 (phosphatidylethanolamine binding protein 1)
- MBP (myelin basic protein)
- PLP1 (proteolipid protein 1)
- NRGN (neurogranin)
- NEFL (neurofilament light chain)
- UBC (ubiquitin C)
- UBB (ubiquitin B)
- TMSB10 (thymosin beta 10)
- CHN1 (chimerin 1)
- APOD (apolipoprotein D)
- FTH1 (ferritin heavy chain 1)
- RPL9 (ribosomal protein L9)
- CALM2 (calmodulin 2)
